Disease: Fleck corneal dystrophy
Species: Homo sapiens
Database: Orphanet rare diseases and associated genes
Description: Fleck corneal dystrophy (FCD) is a rare generally asymptomatic form of stromal corneal dystrophy characterized by multiple asymptomatic, non-progressive opacities disseminated throughout the corneal stroma with no effect on visual acuity.
Identifier: ORPHA:98970
Parent terms: is a Stromal corneal dystrophy

Associated genes (1):
- PIKFYVE (phosphoinositide kinase, FYVE-type zinc finger containing): disease-causing germline mutation(s) (loss of function), PMID:22065932 PMID:26396486
